Organism: Homo sapiens
Source: DSigDB
Evidence: ChEMBL activity

Targets (2):
- ALDH1A1 (aldehyde dehydrogenase 1 family member A1): Potency 14125.4 nM; Potency 22387.2 nM
- HSD17B10 (hydroxysteroid 17-beta dehydrogenase 10): Potency 39810.7 nM

Compound: Retinol acetate
